Gene list: PMC2671988__F2
Species: Homo sapiens
Database: Harmonizome dataset PFOCR Pathway Figure Associations 2024
Description: Autism-specific copy number variants further implicate the phosphatidylinositol signaling pathway and the glutamatergic synapse in the etiology of the disorder. (Pathway Figure Optical Character Recognition, )
Study: PMC2671988
Link: https://pfocr.wikipathways.org/figures/PMC2671988__F2.html
Set type: pathway
Association: protein-pathway associations extracted from figures in published literature
Measurement: association by literature curation

Genes (9):
BDNF, GRM8, MTOR, NAPG, NF1, PDK1, PTEN, TSC1, TSC2
